GO term: L-ascorbic acid transmembrane transporter activity
Species: Sus scrofa
Database: Gene Ontology annotations
Description: Enables the transfer of L-ascorbate from one side of a membrane to the other. L-ascorbate, (2R)-2-[(1S)-1,2-dihydroxyethyl]-4-hydroxy-5-oxo-2,5-dihydrofuran-3-olate, is vitamin C and has co-factor and anti-oxidant activities in many species.
Identifier: GO:0015229
Synonyms: L-ascorbate transporter activity; vitamin C transporter activity
Parent terms: is a monosaccharide transmembrane transporter activity; is a carboxylic acid transmembrane transporter activity; is a vitamin transmembrane transporter activity
Aspect: molecular function
Evidence codes: IBA biological aspect of ancestor; IEA electronic annotation

Genes annotated directly (2):
- SLC23A1 (solute carrier family 23 member 1): enables, IBA; IEA
- SLC23A2 (solute carrier family 23 member 2): enables, IBA; IEA
